Organism: Homo sapiens
Source: Human Phenotype Ontology gene annotations

Genes with this phenotype in their diseases (11):
- AGA (aspartylglucosaminidase): Aspartylglucosaminuria (ORPHA:93, very frequent)
- ARID2 (AT-rich interaction domain 2): Coffin-Siris syndrome 6 (OMIM:617808, 1/1)
- CLCF1 (cardiotrophin like cytokine factor 1): Crisponi syndrome (ORPHA:1545, very frequent)
- CRLF1 (cytokine receptor like factor 1): Cold-induced sweating syndrome 1 (OMIM:272430); Crisponi syndrome (ORPHA:1545, very frequent)
- HRAS (HRas proto-oncogene, GTPase): Costello syndrome (ORPHA:3071, occasional)
- IDUA (alpha-L-iduronidase): Hurler syndrome (ORPHA:93473, very frequent)
- PEX13 (peroxisomal biogenesis factor 13): peroxisome biogenesis disorder 11A (Zellweger) (OMIM:614883)
- RAI1 (retinoic acid induced 1): Smith-Magenis syndrome (ORPHA:819, very frequent)
- RMRP (RNA component of mitochondrial RNA processing endoribonuclease): Cartilage-hair hypoplasia (ORPHA:175, very frequent)
- SOST (sclerostin): sclerosteosis 1 (OMIM:269500, 1/1)
- TP53RK (TP53 regulating kinase): Galloway-Mowat syndrome 4 (OMIM:617730, 1/4)

Further genes annotated to more specific terms (285):
ACBD6, ACTA1, ADAT3, ADNP, AHI1, AIP, AKT1, ALG12, ALKBH8, ANKH, ANKRD11, AP1S2, APC, APC2, ARL13B, ARL3, ARMC9, ARVCF, ASPH, ASXL1, ASXL2, ATAD3A, ATG7, ATP7A, B3GLCT,
B9D1, B9D2, BCAS3, BCOR, BCORL1, BCR, BIN1, BORCS8, BRAF, BRAT1, BRWD3, C12orf57, CAMTA1, CAPRIN1, CBY1, CC2D2A, CCDC174, CDC42BPB, CEP104, CEP120, CEP290, CEP41, CEP57, CHAMP1, CHRNB1,
CHRNE, CHRNG, CLCN3, CLCN4, COG3, COL3A1, COMT, CPLANE1, CPSF3, CRKL, CSPP1, CTCF, CUX1, DDR2, DDX3X, DHX30, DNM1, DOCK3, DYRK1A, EBF3, EEFSEC, EFEMP1, EIF2S3, ELFN1, ERCC1,
ERCC4, ERCC6, ERCC8, EXTL3, EYA1, FAM149B1, FASTKD5, FBN1, FBXO11, FEM1B, FGF3, FILIP1, FLNA, FLNB, FMR1, FRA10AC1, FRYL, GALNT2, GFPT1, GON4L, GP1BB, GPR101, GRIN1, GTF3C3, HACD1,
HDAC4, HERC1, HIRA, HIVEP2, HNRNPH1, HNRNPK, HUWE1, HYLS1, IFT56, IFT74, INPP4A, INPP5E, ITGA7, JMJD1C, KANSL1, KAT6A, KATNIP, KBTBD13, KCNK9, KDM2B, KDM6B, KIAA0586, KIAA0753, KIF7, KLHL41,
KMT2B, KRAS, LETM1, LRRC7, MAN1B1, MAP2K1, MAP2K2, MAP3K20, MAPK1, MAPRE2, MDGA2, MED12, MEIS2, MGP, MID2, MKS1, MMACHC, MOCS1, MOCS2, MRAS, MSL2, MSTO1, MTM1, MUSK, MYH3,
MYL2, MYPN, NBAS, NEB, NEDD4L, NF1, NFIA, NFIB, NFIX, NHS, NKAP, NKX6-2, NONO, NPHP1, NRCAM, NSD1, NSDHL, NSUN2, OCRL, OFD1, OPHN1, OTUD6B, PAK1, PBX1, PCDHGC4,
PCGF2, PDE4D, PDE6D, PHF8, PIBF1, PIGK, PIGU, PMM2, POC1A, POLA1, POU4F1, PPFIA3, PPP1R12A, PPP2R5D, PQBP1, PRDX1, PRKACA, PRKACB, PTBP1, PTCH1, PURA, PYROXD1, RAB39B, RAPSN, RECQL4,
RIC1, RNU2-2, RNU4-2, RPGRIP1L, RPL10, RREB1, RUSC2, RYR1, SATB2, SCN4A, SCUBE3, SEC24C, SELENON, SETBP1, SETD2, SGCG, SIN3A, SIX1, SLC12A6, SLC16A2, SLC2A10, SLC4A10, SLC6A8, SLC9A6, SLC9A7,
SLF2, SMAD2, SMAD3, SMC5, SMS, SNAP29, SNX14, SOX6, SPEG, SPEN, SRCAP, STEEP1, STRADA, STT3A, SUFU, SYNE1, SYNGAP1, TAF1, TBCB, TBL1XR1, TBX1, TCF20, TCTN1, TCTN2, TCTN3,
TET3, TGFB3, TLK2, TMEM138, TMEM147, TMEM216, TMEM218, TMEM231, TMEM237, TMEM67, TNNT1, TOGARAM1, TONSL, TOPORS, TPM2, TPM3, TPRKB, TRAIP, TSHZ3, TSPAN7, TTC5, TTN, UBAP2L, UBE2A, UBE3B,
UFD1, UGGT1, UPF3B, VMA22, WNT7A, WSB2, XRCC4, ZFX, ZNF423, ZNF711

Phenotype: Large face
Identifier: HP:0100729
Synonyms: Big face; Large facies
Parent terms: is a Abnormal facial shape
Child terms with annotated genes: Long face (272); Broad face (21)
